# EphA1 (EPH receptor A1)

Organism: Homo sapiens
Source: KEA3, NetworKIN library
Content: substrates predicted by NetworKIN

Predicted substrates (54):
- ARNT (aryl hydrocarbon receptor nuclear translocator)
- SRC (SRC proto-oncogene, non-receptor tyrosine kinase)
- RHOA (ras homolog family member A)
- EPHB3 (EPH receptor B3)
- BLK (BLK proto-oncogene, Src family tyrosine kinase)
- EPHA2 (EPH receptor A2)
- SYK (spleen associated tyrosine kinase)
- FGR (FGR proto-oncogene, Src family tyrosine kinase)
- EFNB2 (ephrin B2)
- FYN (FYN proto-oncogene, Src family tyrosine kinase)
- LCK (LCK proto-oncogene, Src family tyrosine kinase)
- CRKL (CRK like proto-oncogene, adaptor protein)
- ELMO2 (engulfment and cell motility 2)
- EPHA6 (EPH receptor A6)
- PXN (paxillin)
- CBL (Cbl proto-oncogene)
- BCAR1 (BCAR1 scaffold protein, Cas family member)
- PIK3R1 (phosphoinositide-3-kinase regulatory subunit 1)
- CD247 (CD247 molecule)
- EPHA1 (EPH receptor A1)
- CDC42 (cell division cycle 42)
- SPRY1 (sprouty RTK signaling antagonist 1)
- EFNB1 (ephrin B1)
- CDH1 (cadherin 1)
- YES1 (YES proto-oncogene 1, Src family tyrosine kinase)
- NCK1 (NCK adaptor protein 1)
- EPHB6 (EPH receptor B6)
- EPHB4 (EPH receptor B4)
- VAV1 (vav guanine nucleotide exchange factor 1)
- EPHB1 (EPH receptor B1)
- DNM1 (dynamin 1)
- EGFR (epidermal growth factor receptor)
- RIN1 (Ras and Rab interactor 1)
- LCP2 (lymphocyte cytosolic protein 2)
- PIK3R2 (phosphoinositide-3-kinase regulatory subunit 2)
- CTNND1 (catenin delta 1)
- EPHA3 (EPH receptor A3)
- RASA1 (RAS p21 protein activator 1)
- NCK2 (NCK adaptor protein 2)
- INPPL1 (inositol polyphosphate phosphatase like 1)
- LYN (LYN proto-oncogene, Src family tyrosine kinase)
- PDGFRB (platelet derived growth factor receptor beta)
- EPHA7 (EPH receptor A7)
- ALK (ALK receptor tyrosine kinase)
- CRK (CRK proto-oncogene, adaptor protein)
- NGEF (neuronal guanine nucleotide exchange factor)
- EPHA5 (EPH receptor A5)
- VAV3 (vav guanine nucleotide exchange factor 3)
- TIAM1 (TIAM Rac1 associated GEF 1)
- EPHA4 (EPH receptor A4)
- ZAP70 (zeta chain of T cell receptor associated protein kinase 70)
- VAV2 (vav guanine nucleotide exchange factor 2)
- GRB2 (growth factor receptor bound protein 2)
- EPHA8 (EPH receptor A8)
